Organism: Homo sapiens
Source: miEAA, GO Annotations mature

microRNAs (2):
hsa-miR-107, hsa-miR-103a-3p

microRNA set: cellular response to insulin stimulus (GO:0032869)
